GO term: dAMP biosynthetic process
Species: Gallus gallus
Database: Gene Ontology annotations
Description: The chemical reactions and pathways resulting in the formation of dAMP, deoxyadenosine monophosphate (2'-deoxyadenosine 5'-phosphate).
Identifier: GO:0006170
Synonyms: dAMP anabolism; dAMP biosynthesis; dAMP formation; dAMP synthesis
Parent terms: is a purine deoxyribonucleotide biosynthetic process; is a purine deoxyribonucleoside monophosphate biosynthetic process; is a dAMP metabolic process
Aspect: biological process
Evidence codes: IEA electronic annotation

Genes annotated directly: involved in, IEA (5):
ADK, DCK, DCK2, DGUOK, TK2
